GO term: granulocyte-macrophage colony-stimulating factor signaling pathway
Species: Sus scrofa
Database: Gene Ontology annotations
Description: The series of molecular signals initiated by the binding of the cytokine granulocyte macrophage colony-stimulating factor (GM-CSF) to its receptor on the surface of a target cell, and ending with the regulation of a downstream cellular process, e.g. transcription. GM-CSF binds to a heterodimer receptor (CSF2R) consisting of an alpha ligand-binding subunit, and a common beta subunit that is shared with other cytokine receptors.
Identifier: GO:0038157
Synonyms: CSF2 signaling pathway; GM-CSF receptor signaling pathway; GM-CSF signaling pathway; granulocyte-macrophage colony-stimulating factor receptor signaling pathway
Parent terms: is a cytokine-mediated signaling pathway
Aspect: biological process
Evidence codes: IBA biological aspect of ancestor; IEA electronic annotation

Genes annotated directly (3):
- JAK2 (Janus kinase 2): involved in, IEA
- CSF2 (colony stimulating factor 2): involved in, IEA
- CSF2RB (colony stimulating factor 2 receptor subunit beta): involved in, IBA; IEA
